Organism: Homo sapiens
Source: Harmonizome dataset CCLE Cell Line Gene CNV Profiles
Set type: cell line
Association: gene-cell line associations by copy number variation of gene across cell lines
Measurement: copy number variation by microarray

High copy number (1025):
DPH1, OVCA2, MIR212, MIR132, SMG6, HIC1, TCP10L2, CDH4, PCDH15, PMS2P9, SEPHS1, PSMA7, SS18L1, LSM14B, MTG2, MIR1257, TENM1, KDM5A, SPATA31C1, TAF4, FAM74A3, SPATA31A3, RBBP8NL, SESTD1, B3GALT1,
ZNF385B, XIRP2, KLHL41, BBS5, FASTKD1, SCN7A, TTC21B-AS1, LOC100506124, TTC21B, SCN1A, GRB14, CDKN1B, MIR4437, CNTNAP3B, GATA5, SNORA70F, CERS6-AS1, DHRS9, MIR4774, CERS6, CFAP210, PHOSPHO2, PPIG, FIGN, GALNT3,
GPR19, CSRNP3, ORC2, NIF3L1, SCN3A, CASP8, FLACC1, MIR1258, MIR613, APOLD1, PHACTR3, SLC38A11, CASC16, CLK1, PPIL3, DSTN, RRBP1, MIR646HG, MIR4533, CDH26, DDX12P, CPNE4, FZD7, SUMO1, PRB3,
SPC25, G6PC2, NOSTRIN, ABCB11, STK39, LINC00987, PZP2P, PZP, DDX47, MIR614, LOC100506314, GPRC5D, FAM234B, HTR7P1, GSG1, NEUROD1, PPP1R1C, ITGA4, ITPRID2, LINC01252, CREBL2, KCTD18, PPP1R3D, FAM217B, SYCP2,
LOC642846, TBC1D3B, RBM39, PDE1A, SCN2A, CASP10, CWC22, PHF20, TOX3, TAS2R31, MAGOHB, TAS2R20, TAS2R50, PRH1, TAS2R13, PRR4, TAS2R10, TAS2R9, KLRA1P, PRH2, TAS2R14, TAS2R19, AOX1, LOC100507140, KLRC1,
BZW1, AOX2P, CD9, PLEKHG6, TNFRSF1A, SCNN1A, LTBR, CT45A5, CT45A3, IFFO1, GAPDH, MRPL51, SCARNA10, NCAPD2, EMP1, ZNF705A, CLEC4A, POU5F1P3, VAMP1, LRRC23, CT45A2, SGO2, GABARAPL1, OLR1, CFLAR-AS1,
CFLAR, NDUFB3, HYCC2, LRP2, CLEC6A, PHC1, M6PR, RIMKLB, KLRG1, A2M-AS1, A2M, LINC00612, RPL13AP20, HEBP1, LOC644838, KLRD1, SPATS2L, LAG3, PTMS, SCN9A, DUSP16, CD4, GNB3, GPR162, P3H3,
STRADB, TRAK2, TPI1, CDCA3, SPSB2, USP5, TMEM237, ALS2, NTF3, UBE2E3, LRRIQ3, CLEC1B, CD69, LOC374443, KLRB1, CLEC2A, CLEC2B, CLEC12B, CLEC12A, KLRF2, KLRF1, CLECL1, CLEC2D, TAS2R8, TAS2R7,
YBX3, FOXJ2, C3AR1, NECAP1, ING4, LINC01559, PRB4, PIANP, ACRBP, NANOG, NANOGNB, LINC00937, CLEC4C, NOP2, LPAR5, CHD4, SCARNA11, DSTNP2, NOP58, KLHL23, PHOSPHO2-KLHL23, CLEC1A, CLEC9A, CLEC7A, KLRC4,
TMEM52B, CLEC4E, CLEC4D, AICDA, MFAP5, A2ML1, GPRC5A, CERKL, MPP4, COPS7A, CATSPERT, FTCDNL1, C2orf69, TYW5, MAIP1, SATB2-AS1, RPL13P5, CDK15, CD163, DPPA3, APOBEC1, GDF3, CD163L1, ATN1, C12orf57,
CD27, TAPBPL, CD27-AS1, NDUFA9, DYRK4, COBLL1, PTPN6, MIR200C, MIR141, AKAP3, ENO2, PHB2, SCARNA12, KCNA1, C1RL-AS1, C1RL, RBP5, C1R, EMG1, LPCAT3, C1S, KCNA5, ZNF384, ACSM4, SSB,
METTL5, CT45A1, LINC01124, SP5, DCAF17, METTL8, GORASP2, GAD1, MLF2, LRP6, BCL2L14, FERRY3, RAD51AP1, FGF6, SATB2, LOC148709, MGAT4EP, RABIF, KCNA6, GALNT8, ZNF658, CLSTN3, PEX5, MANSC1, LOH12CR2,
MYO3B, CYBRD1, KIAA1217, GRIN2B, TLK1, ANO2, RBL1, UBR3, PLA2G10, BFAR, ETV6, FGF23, ZNF782, LOC100132781, VWF, TMEM117, MGST1, SLC25A12, DYNC1I2, TIGAR, PLCL1, FAM74A1, KLRK1, KLRC4-KLRK1, TAS2R30,
STRAP, LMO3, LOC100507424, RHNO1, FOXM1, ATF7IP, PARP11, STYK1, GPR20, LINC01300, FAM66C, LETM1, TAS2R42, LOC283440, NRIP2, ITFG2, FKBP4, EPS8, TMEM129, SLBP, FAM53A, METAP1D, CHRNA1, SKP1P2, H2AJ,
H4C16, WBP11, GUCY2C, PLBD1, CACNA1C-IT3, HAT1, CACNA1C-AS1, WIPF1, DERA, PRMT8, CRACR2A, TSPAN9, SPATA31A1, MROH8, LOC574538, SLC6A12, DLX1, DLX2, ITGA6, FKBP7, PJVK, PRKRA, TTN, TTN-AS1, CCDC141,
CHN1, PTPRO, TLDC2, SAMHD1, ALG10, BORCS5, RERGL, TULP3, ART4, C12orf60, SMCO3, CACNA1C-AS4, B4GALNT3, DCP1B, LINC00940, MIR3649, WNT5B, LINC00942, FBXL14, RAPGEF4-AS1, PDK1, KLRC3, RBM45, OSBPL6, PLEKHA3,
MIR933, ATP5MC3, ATF2, SRC, EVX2, HOXD13, LINC01116, MIR1246, LNPK, WFDC8, AQP7P1, WFDC6, SPINT3, EPPIN, EPPIN-WFDC6, GPR155, SYT10, ERP27, ARHGDIB, PDE6H, MGP, MIR3974, IFT70A, IFT70B, LOC100287792,
WFDC3, ZSWIM1, SPATA25, NEURL2, DNTTIP1, UBE2C, WFDC9, WFDC10A, WFDC11, LRTM2, TNNC2, ZSWIM3, PLTP, CTSA, PCIF1, ACOT8, SNX21, WFDC10B, WFDC13, ADIPOR2, RAPGEF4, RPN2, MANBAL, GHRH, WFDC2,
LINC00489, HOXD9, HOXD12, HOXD10, HOXD11, MTX2, HOXD8, HOXD-AS2, HOXD4, HOXD1, HOXD3, MIR10B, HAGLR, PTGER4P2-CDK2AP2P2, FAM27B, NNAT, BLCAP, FGFR3, SCRN3, CIRSR, SP9, SP3, LINC01305, TACC3, LOC339568,
PRB2, CCDC77, YARS2, FGD4, SACK1D, DSN1, PPP1R16B, SYS1-DBNDD2, DBNDD2, SLC35H1, CDH22, SYS1, TP53TG5, CDCA7, MMP9, CD40, NINJ2, PIGT, ZNF334, ZNF663P, OCSTAMP, ELMO2, MKRN7P, SLC32A1, ACTR5,
RAB5IF, RAD52, SLA2, TGIF2-RAB5IF, TGIF2, MYL9, CTNNBL1, NDRG3, OLA1, SPINT4, MAP3K20-AS1, MAP3K20, SLC13A3, MTCL2, TP53RK, SLC2A10, PRKACG, TAS2R46, TMEM252, FXN, DHX35, PDE11A, PABIR1, GUCY2F, LOC642236,
CACNA2D4, DNM1L, PKP2, MATN4, RBPJL, SDC4, PRB1, ZNF335, ARHGAP40, OSER1-DT, JPH2, OSER1, CLTA, HNRNPA3, LOC100130691, MIR3128, NFE2L2, AGPS, VSTM2L, ADIG, R3HDML, CCIN, GXYLT1, ANKRD20A1, MAFB,
STK4-DT, TOMM34, YWHAB, PABPC1L, TTI1, RIMS4, KCNK15, CCN5, SLC12A5, GNE, PGM5-AS1, SLCO1B3, KIAA1755, GDAP1L1, MIR204, RPRD1B, L3MBTL1, BPI, SGK2, FITM2, IFT52, LINC01260, CES1, GTSF1L, ADA,
MYBL2, BANCR, PKIG, GLIPR2, SRSF6, SLPI, MIR3646, ZCRB1, WFDC5, KCNS1, STK4, LBP, TGM2, BICD1, CFAP95-DT, TTPAL, PTAR1, SERINC3, CFAP95, SMC5-DT, MAMDC2-AS1, HNF4A, RNF38, DNAH14, WFDC12,
PI3, SEMG2, SEMG1, WNK1, NCOA5, SLC2A3, RPRM, PPHLN1, PRICKLE1, ENTREP1, MAMDC2, ERC1, PDZRN4, CEMIP2, AAR2, SLC2A14, CAPZA3, PLCZ1, C9orf57, LOC100132352, GDA, YAF2, GOLT1B, SPX, RECQL,
SLC2A13, LRRK2, SMC5, KLF9, SNORA71C, SNORA71B, SNORA71A, SNORA71E, SNORA60, SNHG17, SNHG11, SNORA71D, KIF21A, PGM5, TWF1, IRAK4, PUS7L, RALGAPB, ABHD17B, EPB41L1, SLCO1B7, NORAD, C9orf85, EMILIN3, LPIN3,
PLCG1, MIR3616, REDIC1, ABCD2, TOX2, PYROXD1, SCAND1, ZFAND5, ADAMTS20, H3-5, LINC00941, TRPM3, AEBP2, IER5L, SH3GLB2, DOLPP1, CRAT, MIGA2, PTPA, C9orf50, NTMT1, ASB6, HRH3, SLCO1B1, IPO8,
CAPRIN2, RASEF, BRINP1, LDHB, GYS2, CNBD2, PDE3A, IAPP, ZNF510, SLCO1C1, DLGAP4, RESF1, LOC100506393, TMC1, RFK, RPSAP9, ALDH1A1, TOP1, C9orf153, ETFBKMT, AMN1, LINC00963, TUT7, ISCA1, PIK3C2G,
MIR548AU, DOLK, C9orf78, TOR1A, TOR1B, NUP188, FNBP1, SGMS1, SLCO1A2, MIR4758, LINC02913, TLE4, RAB14, TGFBR1, ALG2, SEC61B, C5, ANP32B, NMRK1, COL15A1, OSTF1, KCNJ8, HABP4, RPS21, CABLES2,
PIP5K1B, NCS1, ZNF462, PTGES, TLR4, LOC100272217, CHD6, ASS1, UBQLN1, TEAD4, DENND5B-AS1, GPR107, IDNK, PRRX2, PGM5P2, FOXB2, TDRD7, TMOD1, DDX11-AS1, DDX11, LOC286359, TMTC1, PSAT1, C9orf40, CARNMT1,
ZER1, ZDHHC12, LOC100506100, SPOUT1, ENDOG, PHYHD1, LRRC8A, TBC1D13, MIR147A, TLE1, SET, PKN3, PPP3R2, RNF20, LOC441455, PRXL2C, OSBPL2, GCNT1, SNORA70C, VPS13A-AS1, AGTPBP1, STOM, GSN, CNTRL, FBXW2,
LOC100288842, PSMD5, CDC14B, CUTALP, TMEM38B, PHF19, GALNT12, ZNF367, HEMGN, TRMO, TRIM14, NANS, FOXE1, LOC440173, LOC494127, GAS1, LINC02872, LOC100506834, PCA3, SLC71A3P, ABCC9, XPA, NCBP1, TRIM32, VPS13A,
PGAP4, ZNG1F, FOXD4L6, RORB, ADRM1, ATP6V1G1, DYNC2I2, LOC158434, IQSEC3, EXOSC2, SPTAN1, WHRN, CMAS, PRDM12, LAMA5, GALNT13, TSTD2, SLC35D2, PRUNE2, CTSV, HSD17B3, GAS2L1P2, GLE1, PLEKHA5, CCDC180,
LOC440896, TRAF1, KYAT1, MEGF9, OR1L4, OR1B1, OR1L3, OR1Q1, CDK5RAP2, GRIN3A, PTGS1, C9orf152, MRRF, GOLM1, TMEFF1, CAVIN4, GGTA1P, PALM2AKAP2, ODF2, SPATA31D5P, SPATA31D4, SPATA31D3, SPATA31D1, TAL2, ANKS6,
FKTN, SLC31A2, FKBP15, SLC27A4, KIF12, RAD23B, AMBP, GNA14, ZNF618, MSANTD3, ZHX3, CNTN1, OR1L1, LINC00092, TRPM6, KLF4, LOC100507346, HNRNPK, QNG1, RMI1, MIR7-1, TMEM268, AK1, MIR4672, ST6GALNAC6,
SMC2, BAAT, ZNF189, MRPL50, ALDOB, OR1J4, OR1J2, OR1J1, OR1L8, OR1N2, OR1N1, GKAP1, FUBP3, LOC158435, LOC100131496, ST8SIA1, AKNA, ASTN2-AS1, RALGDS, SNORA84, MIR3651, TSPAN11, OBP2B, GBGT1, SUGT1P4-STRA6LP-CCDC180,
LOC100499484, ERP44, MIR455, GTF3C5, STX17, ABO, TBC1D2, GFI1B, FRMD3, TSC1, NOL8, CORO2A, TXNDC8, NAA35, ALG10B, LOC389765, RPL12, SNORA65, OR5C1, OR1K1, LINC00474, OR1L6, MIR601, CRB2, OVCH1,
LHX6, RBM18, DAB2IP, PIP5KL1, PCSK5, RPL7A, ADAMTS13, SURF1, SURF2, SURF4, MED22, SNORD36A, SNORD36C, SNORD36B, STKLD1, SNORD24, REXO4, ST6GALNAC4, SLC28A3, GTF3C4, TNFSF8, TEX10, OMD, POLE3, ALAD,
HDHD3, LHX2, PRPF4, RNF183, MSANTD3-TMEFF1, FLJ20518, BSPRY, RGS3, C9orf43, MIR219A2, MIR219B, URM1, CERCAM, ORM2, WDR31, MIR32, ABITRAM, ANXA1, CDC26, CTNNAL1, SLC31A1, ZFP37, CACNA1C, TNC, OR13C8,
ANKRD20A4P, STX17-AS1, ERCC6L2-AS1, LINC00494, LOC100505478, OR13C4, OR13C3, OR13F1, PLPPR1, COQ4, TRUB2, PTPN3, DENND5B, SPACA9, MIR181B2, MIR181A2, RABEPK, PPP6C, TNFSF15, ZNF79, SCAI, FAM163B, GOLGA1, OR13D1, MIR181A2HG,
LOC286367, FLJ13224, OR13C9, NIPSNAP3A, NIPSNAP3B, COL27A1, SINHCAF, MYMK, CACFD1, SLC2A6, ADAMTSL2, LRSAM1, SNORD90, PDCL, RC3H2, ZBTB26, MIR600HG, ZBTB6, MIR600, STRBP, GPR21, RABGAP1, DPM2, MIR4478, SURF6

Low copy number (328):
GOLGA8IP, PWAR5, GOLGA6L1, PWAR4, NIPA1, NIPA2, HERC2P7, SNORD116-29, MIR4715, PWAR1, SNORD116-20, SNORD116-3, POT1, MIR4508, SNURF, SNORD116-11, SNORD116-18, SNORD116-19, LINC00929, MKRN3, SNORD116-12, SNORD115-24, SNORD116-10, GABRG3, SNHG14,
NPAP1, SNORD115-27, SNORD115-26, SNORD115-28, SNORD107, LRATD1, SNORD116-2, GOLGA8EP, SNORD115-3, SNORD116-1, GABRA5, SNORD115-25, SNORD115-22, SNORD115-23, SNORD116-25, SNORD116-27, SNORD116-21, SNORD64, SNORD116-9, POTEH, SNORD116-8, SNRPN, SNORD116-4, SNORD108, SNORD115-2,
SNORD116-5, SNORD115-30, WHAMMP3, SNORD115-44, PWARSN, SNORD115-45, SNORD115-39, SNORD115-38, SNORD115-32, SNORD115-35, SNORD115-42, SNORD115-34, SNORD115-48, SNORD116-23, TUBGCP5, SNORD115-33, SNORD115-37, SNORD115-31, SNORD116-24, SNORD116-13, SNORD115-40, SNORD115-1, SNORD116-26, SNORD116-22, SNORD116-28,
SNORD116-6, SNORD115-47, SNORD116-14, SNORD116-15, SNORD115-41, SNORD116-17, SNORD116-16, NDN, SNORD116-7, FAM86C2P, HERC2P2, PLOD1, SAMTOR, CTAGE6, LOC283683, PTPRZ1, UBE3A, ATP10A, MAGEL2, GOLGA8S, MFN2, SNORD115-14, SNORD115-6, SNORD115-8, SNORD115-13,
SNORD115-17, SNORD115-20, SNORD115-21, SNORD115-7, SNORD115-16, SNORD115-15, SNORD115-18, STIM1, SNORD115-4, SNORD115-19, PEPD, GABRB3, FAM90A2P, RERG, LOC441454, FAM185A, CTAGE15, PWRN1, GRIA3, SNORD115-36, SNORD115-11, SNORD115-43, DACH2, SNORD115-29, OR4N3P,
REREP3, NEK11, LOC100128714, CYFIP1, INSL4, RLN2, TCAF2, PWRN2, IARS1, SPATA21, CPA6, BMS1P20, SAMD12, SLC25A26, TCAF1, LOC154761, MIR5009, UHRF2, IL33, MIR4665, RANBP6, TPD52L3, ERMP1, MLANA, LOC728554,
RMND5A, RNF103-CHMP3, INSL6, FOXD4, OR2T10, MIR101-2, OR2T11, SNORD109B, SNORD115-5, SNORD109A, SNORD115-9, SNORD115-10, SNORD115-12, CTAGE11P, RAB40C, BRD10, FOXN3, CD274, PDCD1LG2, RIC1, RBFOX3, DMAC1, LOC440040, PLPP6, MICU3,
BTBD9, DEFB109A, CDC37L1, ARL17A, NSFP1, GOLGA8DP, SHISA9, LRRC4C, OR4N4, RLN1, PREX2, GLIS3-AS1, FAM66A, SPATA6L, EIF5AL1, ZNG1A, OR5P2, PUM3, VLDLR, KCNV2, VLDLR-AS1, DAPK1, TMEM236, MIR511, SNTG2,
GYPC, SLC1A1, NCAM2, CUBN, MRC1, DOCK8-AS1, DMRT2, OR4M2, SLC25A21, DMRT3, AK3, RFX3, GLDC, THEM6, LYPD2, SLURP1, ZNF696, MAFA, ZFP41, GLI4, CYP11B1, LY6E, CYP11B2, LY6S-AS1, LY6E-DT,
LY6H, EXT1, DMRT1, ARC, TOP1MT, GML, LOC100288181, LY6K, PSCA, GSDMD, NAPRT, MROH6, SACK1A-AS1, SACK1A, MIR4663, TBC1D31, FBXO32, ADGRB1, ZHX1, C8orf76, ZHX1-C8orf76, RHPN1, RHPN1-AS1, POFUT4, CHCHD1,
ZSWIM8, TIGD5, NTAQ1, PUF60, NRBP2, CCDC166, LINC02878, SACK1H, MIR4664, ZNF707, MAPK15, RCL1, DERL1, DSCC1, EEF1D, PYCR3, HAS2-AS1, HAS2, SEC24C, GLUD1P3, BMS1P4, CYC1, SHARPIN, MAF1, WDR97,
GPAA1, MIR937, UTP23, SCRIB, RAD21-AS1, MIR3610, GOLGA6L6, GOLGA8CP, EPPK1, MIR661, ATAD2, NUTM2G, FAM91A1, MYOM2, TAF2, RAD21, EXOSC4, PARP10, SPATC1, GRINA, OPLAH, COL14A1, MTBP, AARD, IQANK1,
SLIT3, PLEC, MROH1, JRK, KLHL38, LINC01193, LINC00051, DEPTOR, CCN3, NBEAP1, MRPL13, EIF3H, ENPP2, ANXA13, COLEC10, PTP4A3, MED30, ZC3H3, ZHX2, LOC646214, MAL2, SNX29P1, SLC30A8, HERC2P3, SAMD12-AS1,
UGT2B11, MIR4472-1, FER1L6-AS1

Set: NUGC2
Human gastric adenocarcinoma cell line established from a 56-year-old female. (BRENDA Tissue and Enzyme Source Ontology, BTO_0002596)
